# vacuolar acidification

Organism: Dictyostelium discoideum
Source: Gene Ontology annotations
Aspect: biological process
Evidence codes: IBA biological aspect of ancestor; ISS sequence or structural similarity

Any process that reduces the pH of the vacuole, corresponding to an increase in hydrogen ion concentration.

Genes annotated directly (1):
- DDB_G0274331 (vacuolar ATP synthase subunit D): involved in, ISS; IBA

Genes annotated directly: involved in, IBA (5):
- DDB_G0274723 (hypothetical protein)
- vatB (vacuolar H+ ATPase B subunit)
- vatD-1 (vacuolar ATPase subunit DVA41)
- vatD-2 (vacuolar ATPase subunit DVA41)
- vatM (vacuolar ATPase transmembrane subunit)

Further genes annotated to more specific terms (3):
- lvsB (BEACH domain-containing protein)
- phg1a (TM9 protein A)
- vatH (vacuolar ATP synthase subunit H)

Identifier: GO:0007035
Parent terms: is a intracellular pH reduction
Child terms with annotated genes: lysosomal lumen acidification (3)
